Organism: Homo sapiens
Source: Enrichr library Rare Diseases AutoRIF ARCHS4 Predictions
Set type: genes associated with a disease
Resource: https://amp.pharm.mssm.edu/geneshot/

Genes (200):
ABCC1, ABCD1, ACTN1, ACTN4, ADAMTS2, ADGRA2, ANXA11, ANXA6, ARAP1, ARHGAP31, ARHGEF11, ARHGEF2, BCL3, BMP1, CAPN2, CAPNS1, CAPZB, CAVIN1, CCDC80, CD151, CD248, CD81, CEBPB, CHMP4B, CHPF2,
CIC, CKAP4, CNOT12, COL12A1, COL16A1, COL1A1, COL5A1, COL6A1, COL6A2, COL6A3, COPZ2, CREB3L1, CRTAP, CTDSP1, CTSZ, DAPK3, DDR2, ECE1, EFEMP2, EHBP1L1, EHD1, EHD2, ELF4, EMILIN1, ENG,
EVC, EXT1, FAM20C, FBLN2, FBN1, FKBP10, FLII, FLNA, FN1, FOSL2, FRMD6, FSTL1, FURIN, GAA, GAK, GAS6, GNAI2, GNB2, GRINA, GRN, HDAC7, HDLBP, HEG1, IGFBP4, IL13RA1,
INF2, INPPL1, ISY1-RAB43, ITGB1, ITGB5, KANK2, KIRREL1, LAMB1, LAMB2, LAMC1, LAMP1, LASP1, LGALS1, LMF2, LMNA, LOXL1, LOXL2, LRP1, LRP10, LTBP2, MAFK, MAN2B1, MAPKAPK2, MARVELD1, METRNL,
MGAT1, MGAT4B, MMP14, MMP2, MOGS, MRC2, MVP, MXRA8, MYH9, MYL9, MYO1C, MYO9B, MYOF, NAGLU, NBL1, NCOR2, NDST1, NIBAN2, NID1, NOTCH2, NUCB1, OGFR, PALM2AKAP2, PARVA, PCOLCE,
PDCD1LG2, PDGFRB, PDLIM7, PLEKHM2, PLEKHO2, PLOD1, PLXNB2, PLXND1, PNPLA6, POFUT2, PPARD, PPP1R12C, PPP1R18, PXDC1, PXDN, RAB35, RAB5C, RAPGEF1, RCN3, RHOC, RNH1, RRAS, RRBP1, SBNO2, SCARF2,
SDF4, SEC61A1, SELENON, SEPTIN9, SERPINH1, SH3BP5L, SH3PXD2A, SHC1, SIRPA, SLC12A4, SLC16A3, SLC38A10, SLC39A13, SLC39A7, SNX33, SNX9, SORBS3, SPARC, SPHK1, SPSB1, STAT6, SYDE1, SZRD1, TAGLN, TAOK2,
TBC1D2B, TCIRG1, TFE3, TGFBI, TIMP2, TLN1, TMBIM1, TMEM127, TMEM259, TNFRSF1A, TNIP1, TNS3, TOM1, TPCN1, TPM4, TRAM2, TRIM8, TSPAN4, UBTD1, VASN, VASP, WDR1, WDR81, ZDHHC5, ZYX

Gene set: Aortic aneurysm familial thoracic 4
